Organism: Homo sapiens
Source: Harmonizome dataset DISEASES Text-mining Gene-Disease Association Evidence Scores
Set type: disease
Association: gene-disease associations from automated text-mining of biomedical literature
Measurement: association by text-mining

Genes (46):
- SCNN1B (sodium channel epithelial 1 subunit beta)
- SCNN1G (sodium channel epithelial 1 subunit gamma)
- NEDD4L (NEDD4 like E3 ubiquitin protein ligase)
- SCNN1A (sodium channel epithelial 1 subunit alpha)
- REN (renin)
- WNK4 (WNK lysine deficient protein kinase 4)
- HSD11B2 (hydroxysteroid 11-beta dehydrogenase 2)
- SEC24D (SEC24 homolog D, COPII component)
- NR3C2 (nuclear receptor subfamily 3 group C member 2)
- HERC5 (HECT and RLD domain containing E3 ubiquitin protein ligase 5)
- WNK1 (WNK lysine deficient protein kinase 1)
- USP8 (ubiquitin specific peptidase 8)
- UBE2S (ubiquitin conjugating enzyme E2 S)
- USP2 (ubiquitin specific peptidase 2)
- UBE2K (ubiquitin conjugating enzyme E2 K)
- NEDD4 (NEDD4 E3 ubiquitin protein ligase)
- PRKN (parkin RBR E3 ubiquitin protein ligase)
- KLHL3 (kelch like family member 3)
- WWP1 (WW domain containing E3 ubiquitin protein ligase 1)
- CLCNKB (chloride voltage-gated channel Kb)
- AGT (angiotensinogen)
- ADD1 (adducin 1)
- KCNJ1 (potassium inwardly rectifying channel subfamily J member 1)
- ASIC2 (acid sensing ion channel subunit 2)
- PRSS8 (serine protease 8)
- CUL3 (cullin 3)
- SLC22A8 (solute carrier family 22 member 8)
- BSND (barttin CLCNK type accessory subunit beta)
- SLC7A9 (solute carrier family 7 member 9)
- TSG101 (tumor susceptibility 101)
- NR3C1 (nuclear receptor subfamily 3 group C member 1)
- ADRB2 (adrenoceptor beta 2)
- HSD17B6 (hydroxysteroid 17-beta dehydrogenase 6)
- HGS (hepatocyte growth factor-regulated tyrosine kinase substrate)
- SLC3A1 (solute carrier family 3 member 1)
- SGK1 (serum/glucocorticoid regulated kinase 1)
- SLC12A3 (solute carrier family 12 member 3)
- PIK3C2A (phosphatidylinositol-4-phosphate 3-kinase catalytic subunit type 2 alpha)
- ABCC2 (ATP binding cassette subfamily C member 2)
- FURIN (furin, paired basic amino acid cleaving enzyme)
- MB (myoglobin)
- ACE (angiotensin I converting enzyme)
- CYP11B2 (cytochrome P450 family 11 subfamily B member 2)
- CFTR (CF transmembrane conductance regulator)
- ABCC3 (ATP binding cassette subfamily C member 3)
- PTER (phosphotriesterase related)

Gene list: liddle syndrome
OMIM mapping confirmed by DO. [SN]. (Human Disease Ontology, DOID_0050477)
